mitotic DNA replication initiation
Macaca mulatta, Gene Ontology annotations

Any DNA replication initiation involved in mitotic cell cycle DNA replication.

Identifier: GO:1902975
Synonyms: DNA replication initiation involved in mitotic cell cycle DNA replication
Parent terms: is a nuclear cell cycle DNA replication initiation; is a mitotic cell cycle process; part of mitotic DNA replication
Aspect: biological process
Evidence codes: IBA biological aspect of ancestor; IEA electronic annotation

Genes annotated directly (5):
- MCM2 (minichromosome maintenance complex component 2): involved in, IBA
- CDT1 (chromatin licensing and DNA replication factor 1): involved in, IEA
- POLA1 (DNA polymerase alpha 1, catalytic subunit): involved in, IEA
- MCM4 (minichromosome maintenance complex component 4): involved in, IBA
- MCM3 (minichromosome maintenance complex component 3): involved in, IBA
